Organism: Bos taurus
Source: Gene Ontology annotations
Aspect: biological process
Evidence codes: IBA biological aspect of ancestor; IEA electronic annotation

Genes annotated directly (2):
- DIS3L2 (DIS3 like 3'-5' exoribonuclease 2): involved in, IEA
- TUT1 (terminal uridylyl transferase 1, U6 snRNA-specific): involved in, IBA

GO term: polyuridylation-dependent mRNA catabolic process
The chemical reactions and pathways resulting in the breakdown of a messenger RNA (mRNA) molecule, initiated by the enzymatic addition of a sequence of uridylyl residues (polyuridylation) at the 3' end of the target mRNA.
Identifier: GO:1990074
Parent terms: is a mRNA catabolic process; is a modification-dependent macromolecule catabolic process; is a mRNA destabilization
